microRNA set: GGAUAGG
Species: Homo sapiens
Database: miEAA, miRBase Seed family mature

microRNAs (1):
- hsa-miR-5191
